SYNE2 (Homo sapiens): relations recorded in MSigDB transcription factor motif sets

SYNE2 has its expression controlled by CEBPA; FOXA1; GATA1; HOXA4; IRF1; IRF2; IRF8; LEF1; MAZ; POU2F1; TCF3; VSX1; YY1.